# MYNN (myoneurin)

Organism: Homo sapiens
Source: ChEA3 tissue library, endocrine glands
Content: genes co-expressed with the factor in samples of this tissue

Co-expressed genes (300):
ZNF202 CTD-2583A14.10 ZNF420 PRKAG2 SCYL2 FERRY3 PLEKHF2 TGDS ZNF143 MAPRE1 SART3 TUT7 CASP3 FUBP1 KIF2A MCU XRCC4 KCNQ4 FANCM MFSD1 GDAP1 ZNF654 ZNF484 LEMD3 ZNF572
CNST SEC23IP ZBTB34 RCHY1 TXLNG CWC22 ZHX1-C8orf76 RP11-603J24.9 FBXO28 C7orf57 RBM19 NT5C3A CDC42P5 ZBTB49 MIER1 ALOX12 ZNF322P1 ZSCAN20 SLC7A6OS IPO11 WDR44 LGALS12 ANKHD1 ANKMY2 HECTD2
ZNF622 ZBTB6 PRPF39 TEC EXT2 LARP1B SPRTN RP11-326C3.16 CDC73 SLC43A1 ZNF77 PWWP2A ZNF281 MSL2 SHOC2 VAC14 CCNT1 SENP1 TOE1 MOB1A ZMYM1 RP11-577H5.1 PLEKHA8 MCTP1 SRFBP1
AC004951.5 DDX47 FASTKD5 TBK1 MYSM1 B3GNT2 LTN1 REST ABHD5 STARD8 ZXDA MXD1 FUBP3 SP7 ERBIN FAM76B NRF1 CEP85 NFIL3 FNIP1 ADNP2 CEP72 P2RY1 LCORL PSMA2P2
SNRNP40 SH2D5 TIGD2 EGF KHK PELI1 CELF1 MPP3 SUMO4 LIN9 EIF4EP1 BLZF1 WIPI1 MAFG THOC2 ANAPC10P1 ZNF256 PRKACB ATP13A3 CCDC136 ZBTB26 UBE2W NUP133 C5orf34 KITLG
SLFNL1 GPATCH3 ARMCX5 BARD1 CBFB BACH1 MMGT1 DIPK2A QKI ZBTB21 ELL KLHL11 PTPN12 OSBPL8 CTC-554D6.1 FAM114A2 ALKBH1 RP5-961K14.1 TBCE STK26 USP24 ELOVL7 NEMP1 NSMAF CLDND1
ATG4A GEM RLF TEX10 VRK1 PRNP M6PR ZNF700 ACTG1P16 TNFSF9 TOP3A RPS4XP1 THOC6 MFAP3 CCNH NFYA CRLF3 EEA1 CREBRF CDC23 MED1 HCFC2 VBP1 ARFIP1 MAK16
POLR3D DAPP1 RAB27B BNIP2 ZSWIM6 ZNF473 TMEM222 CHD1 SNX19P3 ZNF207 ZNF800 ARHGEF33 PTBP2 HDX ZNF138 CYP2F2P PPP2R2A KLHL28 PPIAL4E RPS6KC1 CRY1 ZNF35 RNGTT RP11-1074O12.1 ZNF670
GTF3C3 RBM15 ACTR3 BDNF SNX19P2 NUP98 USP25 HEATR1 TRIM37 ATF6 MKRN2 ZNF146 CHORDC1 RP11-397P13.6 KPNA4 ETF1 MSANTD3-TMEFF1 HTRA2 GFPT2 CTD-2021K4.1 SDCBP SWT1 MAPKAPK2 ZNF823 CAP1
MORC1 CPSF6 RBM27 CLTC FASTKD2 RP11-463D19.2 USP36 AGFG1 TRIO MAPK6 ADORA2B GNA13 METTL4 TSC1 EFCAB7 RBBP5 GSTM5 FMR1NB RNF103-CHMP3 PATL1 PHOSPHO2 FEM1C ELF1 MASTL EPG5
ABHD17B PRDM8 CCNT2 BRWD3 TNF SRP72P2 USP16 NFRKB TOB2P1 ZNF644 CBX5P1 CTU1 ATG16L1 OSER1 TRAPPC10 ADA SASS6 ATE1 CSNK1G3 EFHC2 FOXN2 OVGP1 DDX20 NT5C3AP1 GOSR2
C8orf88 AMIGO3 HUS1 SNAPC1 HEXB TSLIG2 GPR21 UBE2V1P1 SBNO1 SUSD1 PDCD11 ZNF446 RP11-575G13.2 ARL8B SCFD1 WDR36 PIGN C11orf21 CLP1 BIN2 ANKRD17 PGBD1 DBF4P1 CUL2 BBS7
